# hypocretin-secreting neuron

Organism: Danio rerio
Source: ZFIN single-gene phenotypes, by affected structure or process
Aspect: zebrafish anatomy

A neuron that releases hypocretin as a neurotransmitter.

Genes whose perturbation gives this phenotype (6):
- fmr1 (fragile X messenger ribonucleoprotein 1): (synapse assembly increased occurrence) fmr1<hu2787/hu2787> ZDB-PUB-151205-1
- gbx2 (gastrulation brain homeobox 2): (decreased amount) AB + MO2-gbx2 ZDB-PUB-190804-2
- lhx9 (LIM homeobox 9): (decreased amount) WT + CRISPR10-lhx9 + CRISPR1-lhx9 + CRISPR2-lhx9 + CRISPR3-lhx9 + CRISPR4-lhx9 + CRISPR5-lhx9 + CRISPR6-lhx9 + CRISPR7-lhx9 + CRISPR8-lhx9 + CRISPR9-lhx9 ZDB-PUB-150301-6; (decreased amount) WT + MO2-lhx9 ZDB-PUB-150301-6
- robo2 (roundabout, axon guidance receptor, homolog 2 (Drosophila)): (axon displaced to hindbrain medial region) robo2<ti272z/ti272z>; m1163Tg; zc49Tg ZDB-PUB-121214-5
- slco1c1 (solute carrier organic anion transporter family, member 1C1): (axon development process quality) slco1c1<biu16/biu16> ZDB-PUB-191206-10; (axon decreased length) slco1c1<biu16/biu16> ZDB-PUB-191206-10
- znf271 (zinc finger protein 271): (absent) AB + MO1-znf271 ZDB-PUB-190804-2

Identifier: ZFA:0005778
Parent terms: is a neuron
